Organism: Danio rerio
Source: Gene Ontology annotations
Aspect: biological process
Evidence codes: IBA biological aspect of ancestor; ISS sequence or structural similarity

Genes annotated directly (3):
- lims1 (LIM zinc finger domain containing 1): involved in, IBA
- loxl3a (lysyl oxidase like 3a): involved in, ISS
- loxl3b (lysyl oxidase like 3b): involved in, ISS

GO term: positive regulation of integrin-mediated signaling pathway
Any process that activates or increases the frequency, rate or extent of integrin-mediated signaling pathway.
Identifier: GO:2001046
Synonyms: positive regulation of integrin-mediated signalling pathway
Parent terms: is a positive regulation of signal transduction; is a regulation of integrin-mediated signaling pathway
Regulates: positively regulates integrin-mediated signaling pathway
